Organism: Homo sapiens
Source: miEAA, NPInter mature

microRNAs (1):
hsa-miR-186-3p

microRNA set: RP13-140E4.1
